negative regulation of conjugation with cellular fusion
Nakaseomyces glabratus CBS 138, Gene Ontology annotations

Any process that decreases the rate or frequency of conjugation with cellular fusion.

Identifier: GO:0031138
Synonyms: down regulation of conjugation with cellular fusion; down-regulation of conjugation with cellular fusion; downregulation of conjugation with cellular fusion
Parent terms: is a regulation of conjugation with cellular fusion; is a negative regulation of reproductive process
Regulates: negatively regulates conjugation with cellular fusion
Aspect: biological process
Evidence codes: IEA electronic annotation

Genes annotated directly: acts upstream of or within, IEA (15):
- CAGL0I08195g
- BMH1(B)
- PPH21 (serine/threonine-protein phosphatase)
- CAGL0K09790g
- CAGL0F00495g
- CAGL0F09075g
- CAGL0C01419g
- CAGL0H07535g
- CAGL0G09020g
- CAGL0L06182g
- GCN5 (histone acetyltransferase GCN5)
- CAGL0B03509g
- HOG1 (mitogen-activated protein kinase HOG1)
- CAGL0I05390g
- CAGL0D03168g
